# respiratory system development

Organism: Danio rerio
Source: Gene Ontology annotations
Aspect: biological process
Evidence codes: IEA electronic annotation; ISS sequence or structural similarity

The progression of the respiratory system over time from its formation to its mature structure. The respiratory system carries out respiratory gaseous exchange.

Genes annotated directly (2):
- lama5 (laminin subunit alpha 5): involved in, IEA
- tcf21 (transcription factor 21): involved in, ISS

Further genes annotated to more specific terms (9):
bag6l, loxl3a, phf14, dlx4b, loxl3b, axin1, epas1a, dlx3b, kif3b

Identifier: GO:0060541
Parent terms: is a system development; is a animal gross anatomical part developmental process
Child terms with annotated genes: lung development (6); nose development (4); diaphragm development (1)
